Chorioamnionitis
Homo sapiens, Harmonizome dataset DisGeNET Gene-Phenotype Associations

A placenta disease that is an inflammation of the fetal membranes (amnion and chorion) due to a bacterial infection. (Human Disease Ontology, DOID_0050697)

Link: https://www.disgenet.org/browser/0/1/0/C0008495
Set type: phenotype
Association: gene-phenotype associations curated from genetic association studies
Measurement: genetic association by data aggregation from genome-wide association and other genetic association studies

Genes (124):
ABCB1, ABCB9, ABCC2, ABCF2, ABCG2, ACAN, ADAM17, ADM, ADRB3, AIM2, ANXA2, APOE, AQP9, ATF3, BCS1L, BMP2, CALCRL, CASP1, CASP3, CASP4, CBR1, CD14, CD163, CD68, CD9,
CEP20, CHP1, COMMD1, CRH, CRHR1, CRHR2, CRP, CSF2, CSF3, CTNNB1, CXCL10, CXCL11, CXCL13, CXCL8, CXCL9, CXCR2, CXCR3, CYP1A1, DEFB103B, FLT1, FOXO4, FOXP3, GABPA, GIT2, GSTT1,
HPGD, IL10, IL11, IL17A, IL18, IL1A, IL1B, IL33, IL33R, IL6, LGALS3, LINC02210-CRHR1, LNPEP, LTA, MEFV, MMP8, MMP9, MPO, MT-CO1, MT1A, NFE2L2, NFKB1, NFKBIA, NLRC4, NLRP3,
NOD2, NRSN1, OCLN, OPTN, PARK7, PCP4, PDE4A, PELI1, PGF, PGP, PIM1, PLAAT4, PLAGL1, POR, PRPH2, PTGS1, PTGS2, PTPRC, PYCARD, RECK, RIGI, RIPK2, ROBO3, RORC, RXRA,
S100A8, S100A9, SERPINH1, SFTPB, SGK1, SLC25A12, SLC26A3, SMAD7, STING1, STS, TEK, TGFB1, TLR1, TLR2, TLR3, TLR4, TLR5, TMED2, TNF, TPPP, TREM1, TST, UCN3, VEGFA
